# corticotropin-releasing hormone activity

Organism: Canis lupus familiaris
Source: Gene Ontology annotations
Aspect: molecular function
Evidence codes: IBA biological aspect of ancestor; IEA electronic annotation

The action characteristic of corticotropin-releasing hormone (CRH), any of a number of peptides released by the mammalian hypothalamus into the hypophyseal-portal circulation in response to neural and/or chemical stimuli. Upon receptor binding, CRH increases the rate of corticotropin secretion by the anterior pituitary.

Genes annotated directly (2):
- UCN (urocortin): enables, IBA; IEA
- CRH (corticotropin releasing hormone): enables, IBA; IEA

Identifier: GO:0017045
Synonyms: adrenocorticotropin-releasing hormone
Parent terms: is a hormone activity
